hyperphosphatemic familial tumoral calcinosis
Xenopus laevis, Alliance of Genome Resources disease annotations

A calcinosis characterized by autosomal recessive inheritance of elevated blood calcium levels and calcium phosphate crystals in cutaneous and subcutaneous tissues that has material basis in mutation in the GALNT3 gene, the FGF23 gene, or the KL gene.

Identifier: DOID:0111063
Synonyms: cortical hyperostosis with hyperphosphatemia; familial hyperphosphatemic tumoral calcinosis/hyperphosphatemic hyperostosis syndrome; familial Teutschlaender disease; HFTC; HHS; hypercalcemic tumoral calcinosis
Parent terms: is a hyperphosphatemia; is a autosomal recessive disease; is a calcinosis; is a inherited metabolic disorder
Evidence codes: IEA electronic annotation

Associated genes (8):
- fgf23.2.L (fibroblast growth factor 23, gene 2 L homeolog): implicated via orthology, IEA based on FGF23 (Hsa)
- galnt3.L (polypeptide N-acetylgalactosaminyltransferase 3 L homeolog): implicated via orthology, IEA based on GALNT3 (Hsa)
- galnt3.S (polypeptide N-acetylgalactosaminyltransferase 3 S homeolog): implicated via orthology, IEA based on GALNT3 (Hsa)
- fgf23.2.S (fibroblast growth factor 23, gene 2 S homeolog): implicated via orthology, IEA based on FGF23 (Hsa)
- fgf23.L (fibroblast growth factor 23, gene 1 L homeolog): implicated via orthology, IEA based on FGF23 (Hsa)
- fgf23.S (fibroblast growth factor 23, gene 1 S homeolog): implicated via orthology, IEA based on FGF23 (Hsa)
- kl.S (klotho S homeolog): implicated via orthology, IEA based on KL (Hsa)
- kl.L (klotho L homeolog): implicated via orthology, IEA based on KL (Hsa)
